Organism: Canis lupus familiaris
Source: Gene Ontology annotations
Aspect: biological process
Evidence codes: IEA electronic annotation

Genes annotated directly (1):
- SLIT2 (slit guidance ligand 2): involved in, IEA

Further genes annotated to more specific terms (39):
- COBL (cordon-bleu WH2 repeat protein)
- NPR2 (natriuretic peptide receptor 2)
- PLXNA3 (plexin A3)
- SEMA3F (semaphorin 3F)
- CDKL3 (cyclin dependent kinase like 3)
- SPAG6 (sperm associated antigen 6)
- SNX32 (sorting nexin 32)
- NRP2 (neuropilin 2)
- ULK1 (unc-51 like autophagy activating kinase 1)
- SLIT3 (slit guidance ligand 3)
- TMEM108 (transmembrane protein 108)
- MESP1 (mesoderm posterior bHLH transcription factor 1)
- A0A8I3PMX5
- PRICKLE1 (prickle planar cell polarity protein 1)
- SEMA5B (semaphorin 5B)
- BDNF (brain derived neurotrophic factor)
- SEMA5A (semaphorin 5A)
- NRN1 (neuritin 1)
- SOX9 (SRY-box transcription factor 9)
- FLRT1 (fibronectin leucine rich transmembrane protein 1)
- NRN1L (neuritin 1 like)
- CTNNB1 (catenin beta 1)
- LHX1 (LIM homeobox 1)
- KIF26B (kinesin family member 26B)
- SLIT1 (slit guidance ligand 1)
- WASF1 (WASP family member 1)
- S1PR1 (sphingosine-1-phosphate receptor 1)
- SH3GL2 (SH3 domain containing GRB2 like 2, endophilin A1)
- FLRT3 (fibronectin leucine rich transmembrane protein 3)
- ALCAM (activated leukocyte cell adhesion molecule)
- BIN3 (bridging integrator 3)
- ULK2 (unc-51 like autophagy activating kinase 2)
- NOTCH1 (notch receptor 1)
- C9orf72 (C9orf72-SMCR8 complex subunit)
- SSNA1 (SS nuclear autoantigen 1)
- EDNRA (endothelin receptor type A)
- LLPH (LLP homolog, long-term synaptic facilitation factor)
- EDN1 (endothelin 1)
- FGF1 (fibroblast growth factor 1)

GO term: developmental growth involved in morphogenesis
The increase in size or mass of an anatomical structure that contributes to the structure attaining its shape.
Identifier: GO:0060560
Synonyms: differential growth
Parent terms: is a developmental growth; part of anatomical structure morphogenesis
Child terms with annotated genes: growth involved in heart morphogenesis (3); axis elongation (3); growth plate cartilage chondrocyte growth (1); unidimensional cell growth (1); nephric duct elongation (1); collateral sprouting (3); ureteric bud elongation (2); prostate gland morphogenetic growth (1); ureteric bud invasion (1); neuron projection extension (28)
